Organism: Xenopus tropicalis
Source: Alliance of Genome Resources disease annotations
Evidence codes: IEA electronic annotation

Associated genes (2):
- slc6a4 (solute carrier family 6 (neurotransmitter transporter), member 4): implicated via orthology, IEA based on SLC6A4 (Hsa)
- ankk1 (ankyrin repeat and kinase domain containing 1): implicated via orthology, IEA based on ANKK1 (Hsa)

Disease: alexithymia
An agnosia that is a deficiency in understanding, processing, or describing emotions.
Identifier: DOID:0060131
Parent terms: is a agnosia
